# abnormal leukocyte adhesion

Organism: Mus musculus (genes given as human orthologs)
Source: Harmonizome dataset MPO Gene-Phenotype Associations
Set type: phenotype
Association: gene-phenotype associations from phenotyping studies of knockout mice
Measurement: association by various assays depending on phenotype

anomaly in the number of or process by which leukocytes adhere to the luminal aspects of high endothelial venules prior to transmigration out of the vessel (Mammalian Phenotype Ontology, MP_0003628)

Genes (38):
- NINJ1 (ninjurin 1)
- ROCK1 (Rho associated coiled-coil containing protein kinase 1)
- CAPN1 (calpain 1)
- FAS (Fas cell surface death receptor)
- CD40LG (CD40 ligand)
- PILRA (paired immunoglobin like type 2 receptor alpha)
- LTB4R (leukotriene B4 receptor)
- NOS1 (nitric oxide synthase 1)
- ITGB2 (integrin subunit beta 2)
- FUT7 (fucosyltransferase 7)
- ITGAM (integrin subunit alpha M)
- NFE2L2 (NFE2 like bZIP transcription factor 2)
- STK4 (serine/threonine kinase 4)
- CCR2 (C-C motif chemokine receptor 2)
- ICAM1 (intercellular adhesion molecule 1)
- THBD (thrombomodulin)
- ITGA4 (integrin subunit alpha 4)
- CD44 (CD44 molecule (IN blood group))
- NOS3 (nitric oxide synthase 3)
- ITGAL (integrin subunit alpha L)
- CCR5 (C-C motif chemokine receptor 5)
- CTTN (cortactin)
- FYB1 (FYN binding protein 1)
- VIM (vimentin)
- RAP1A (RAP1A, member of RAS oncogene family)
- SELL (selectin L)
- CCR1 (C-C motif chemokine receptor 1)
- ADORA2B (adenosine A2b receptor)
- GNAI2 (G protein subunit alpha i2)
- AOC3 (amine oxidase copper containing 3)
- ITGB7 (integrin subunit beta 7)
- CXCL13 (C-X-C motif chemokine ligand 13)
- SLC35C1 (solute carrier family 35 member C1)
- CHST4 (carbohydrate sulfotransferase 4)
- SELE (selectin E)
- SELPLG (selectin P ligand)
- EDIL3 (EGF like and discoidin domains 3)
- F3 (coagulation factor III, tissue factor)

Link: http://www.informatics.jax.org/searches/Phat.cgi?id=MP:0003628
